GO0004888 transmembrane signaling receptor activity
Mus musculus, miEAA, miRWalk GO mature

microRNAs (32):
mmu-let-7e, mmu-let-7e-5p, mmu-miR-124-3p, mmu-miR-125b-5p, mmu-miR-135b-5p, mmu-miR-136-5p, mmu-miR-146a-5p, mmu-miR-149-5p, mmu-miR-17-5p, mmu-miR-181a-5p, mmu-miR-184-3p, mmu-miR-194-5p, mmu-miR-19b-3p, mmu-miR-24-3p, mmu-miR-26a-5p, mmu-miR-297a-5p, mmu-miR-301b-3p, mmu-miR-30a-5p, mmu-miR-30e-5p, mmu-miR-31-5p, mmu-miR-324-3p, mmu-miR-324-5p, mmu-miR-326-3p, mmu-miR-340-5p, mmu-miR-34b-5p,
mmu-miR-425-5p, mmu-miR-451a, mmu-miR-466h-5p, mmu-miR-541-5p, mmu-miR-7b-5p, mmu-miR-9-5p, mmu-miR-96-5p
